Disease: osteogenesis imperfecta type 10
Species: Danio rerio
Database: Alliance of Genome Resources disease annotations
Description: An osteogenesis imperfecta that has material basis in mutation in the SERPINH gene on chromosome 11q13.
Identifier: DOID:0110346
Synonyms: OI10; OI, type X; osteogenesis imperfecta type X
Parent terms: is a autosomal recessive disease; is a osteogenesis imperfecta
Evidence codes: IEA electronic annotation

Associated genes (2):
- serpinh1b (serpin peptidase inhibitor, clade H (heat shock protein 47), member 1b): implicated via orthology, IEA based on Serpinh1 (Mmu); IEA based on SERPINH1 (Hsa)
- serpinh1a (serpin peptidase inhibitor, clade H (heat shock protein 47), member 1a): implicated via orthology, IEA based on SERPINH1 (Hsa); IEA based on Serpinh1 (Mmu)
